# Striated muscle contraction

Organism: Rattus norvegicus
Source: Wikipathways, Enrichment Map gene sets

Genes (27):
Acta1, Acta2, Actc1, Actg1, Actn2, Actn3, Actn4, Mybpc3, Myh3, Myh6, Myh8, Myl2, Myl9, Neb, Tmod1, Tnnc1, Tnnc2, Tnni1, Tnni2, Tnni3, Tnnt1, Tnnt2, Tnnt3, Tpm2, Tpm3,
Tpm4, Vim

Identifier: WP316
